Organism: Mus musculus
Source: Gene Ontology annotations
Aspect: biological process
Evidence codes: IBA biological aspect of ancestor; IDA direct assay; IEA electronic annotation; IGI genetic interaction; IMP mutant phenotype; ISO sequence orthology; ISS sequence or structural similarity

Genes annotated directly (7):
- Apoa5 (apolipoprotein A-V): involved in, IEA; ISO
- Apoc1 (apolipoprotein C-I): involved in, IBA; IEA; ISO
- Apoe (apolipoprotein E): involved in, ISS; IEA; ISO
- Fabp1 (fatty acid binding protein 1, liver): acts upstream of or within, IMP (occurs in liver) PMID:14534295; IGI with Mttp PMID:38417694
- Lpl (lipoprotein lipase): involved in, IDA PMID:15178420
- Mttp (microsomal triglyceride transfer protein): acts upstream of or within, IGI with Fabp1 PMID:38417694
- Vldlr (very low density lipoprotein receptor): involved in, ISS; ISO

GO term: very-low-density lipoprotein particle clearance
The process in which a very-low-density lipoprotein particle is removed from the blood via receptor-mediated endocytosis and its constituent parts degraded.
Identifier: GO:0034447
Synonyms: VLDL clearance
Parent terms: is a plasma lipoprotein particle clearance
